Set: MP:0005561 increased mean corpuscular hemoglobin
Species: Mus musculus
Database: Enrichr library MGI Mammalian Phenotype 2017
Set type: genes associated with a phenotype

Genes (94):
- Abca4 (ATP-binding cassette, sub-family A member 4)
- Acsf2 (acyl-CoA synthetase family member 2)
- Agpat1 (1-acylglycerol-3-phosphate O-acyltransferase 1)
- Apbb2 (amyloid beta precursor protein binding family B member 2)
- Arhgap25 (Rho GTPase activating protein 25)
- Arid3a (AT-rich interaction domain 3A)
- Arpc2 (actin related protein 2/3 complex, subunit 2)
- Arrb1 (arrestin, beta 1)
- Atg16l1 (autophagy related 16 like 1)
- Atp6v1c1 (ATPase, H+ transporting, lysosomal V1 subunit C1)
- Aurka (aurora kinase A)
- Bbs5 (Bardet-Biedl syndrome 5)
- Bdh2 (3-hydroxybutyrate dehydrogenase, type 2)
- Bhlhe40 (basic helix-loop-helix family, member e40)
- Btg2 (BTG anti-proliferation factor 2)
- Cdk5rap2 (CDK5 regulatory subunit associated protein 2)
- Cfh (complement component factor h)
- Chn1 (chimerin 1)
- Chsy1 (chondroitin sulfate synthase 1)
- Clpp (caseinolytic mitochondrial matrix peptidase proteolytic subunit)
- Copg1 (coatomer protein complex, subunit gamma 1)
- Cpt1c (carnitine palmitoyltransferase 1c)
- Cyb5d1 (cytochrome b5 domain containing 1)
- Dcaf10 (DDB1 and CUL4 associated factor 10)
- Dkk3 (dickkopf WNT signaling pathway inhibitor 3)
- Ehd1 (EH-domain containing 1)
- Eif2b2 (eukaryotic translation initiation factor 2B, subunit 2 beta)
- Elmo1 (engulfment and cell motility 1)
- Elmod1 (ELMO/CED-12 domain containing 1)
- Espn (espin)
- Ezh2 (enhancer of zeste 2 polycomb repressive complex 2 subunit)
- Fam53b (family with sequence similarity 53, member B)
- Fbxo7 (F-box protein 7)
- Foxo3 (forkhead box O3)
- H2-M5 (histocompatibility 2, M region locus 5)
- Havcr2 (hepatitis A virus cellular receptor 2)
- Hjv (hemojuvelin BMP co-receptor)
- Hook3 (hook microtubule tethering protein 3)
- Il2 (interleukin 2)
- Irf8 (interferon regulatory factor 8)
- Itgb3 (integrin beta 3)
- Itsn2 (intersectin 2)
- Kit (Kit proto-oncogene receptor tyrosine kinase)
- Kitl (kit ligand)
- Klf13 (Kruppel-like transcription factor 13)
- Klf9 (Kruppel-like transcription factor 9)
- Laptm5 (lysosomal-associated protein transmembrane 5)
- Lcn2 (lipocalin 2)
- Lepr (leptin receptor)
- Lmnb1 (lamin B1)
- Lpar6 (lysophosphatidic acid receptor 6)
- Lrpprc (leucine-rich PPR-motif containing)
- Lsm11 (U7 snRNP-specific Sm-like protein LSM11)
- Ltbp1 (latent transforming growth factor beta binding protein 1)
- Med22 (mediator complex subunit 22)
- Mfsd2b (MFSD2 lysolipid transporter B, sphingolipid)
- Mgat4b (mannoside acetylglucosaminyltransferase 4, isoenzyme B)
- Mmachc (methylmalonic aciduria cblC type, with homocystinuria)
- Mst1 (macrophage stimulating 1 (hepatocyte growth factor-like))
- Mtor (mechanistic target of rapamycin kinase)
- Myo1c (myosin IC)
- Nptn (neuroplastin)
- Nsmf (NMDA receptor synaptonuclear signaling and neuronal migration factor)
- Osm (oncostatin M)
- Pabpc1l (poly(A) binding protein, cytoplasmic 1-like)
- Pex3 (peroxisomal biogenesis factor 3)
- Pik3cb (phosphatidylinositol-4,5-bisphosphate 3-kinase catalytic subunit beta)
- Pitpnm1 (phosphatidylinositol transfer protein, membrane-associated 1)
- Pnpt1 (polyribonucleotide nucleotidyltransferase 1)
- Prkg1 (protein kinase, cGMP-dependent, type I)
- Ptges2 (prostaglandin E synthase 2)
- Ptpn2 (protein tyrosine phosphatase, non-receptor type 2)
- Retsat (retinol saturase (all trans retinol 13,14 reductase))
- Ripply3 (ripply transcriptional repressor 3)
- Skida1 (SKI/DACH domain containing 1)
- Rfc1 (replication factor C (activator 1) 1)
- Slc25a28 (solute carrier family 25, member 28)
- Slc29a1 (solute carrier family 29 (nucleoside transporters), member 1)
- Slc30a8 (solute carrier family 30 (zinc transporter), member 8)
- Slc6a14 (solute carrier family 6 (neurotransmitter transporter), member 14)
- Smarcal1 (SNF2 related chromatin remodeling ATPase like 1)
- Spast (spastin)
- Tbc1d4 (TBC1 domain family, member 4)
- Thsd1 (thrombospondin, type I, domain 1)
- THUMPD3-AS1
- Tmprss15 (transmembrane protease, serine 15)
- Trim66 (tripartite motif-containing 66)
- Tspan18 (tetraspanin 18)
- Usp11 (ubiquitin specific peptidase 11)
- Usp33 (ubiquitin specific peptidase 33)
- Vangl1 (VANGL planar cell polarity 1)
- Vps33b (vacuolar protein sorting 33B)
- Zfp451 (zinc finger protein 451)
- Zzef1 (zinc finger, ZZ-type with EF hand domain 1)
